MIRLET7BHG (Homo sapiens): relations recorded in curated interaction databases

MIRLET7BHG interacts with HNRNPH1 (BioGRID) [PMID 26760575]; TRIM25 (BioGRID) [PMID 29117863]; VIRMA (BioGRID) [PMID 29507755].